# inositol biosynthetic process

Organism: Dictyostelium discoideum
Source: Gene Ontology annotations
Aspect: biological process
Evidence codes: IBA biological aspect of ancestor; IEA electronic annotation; IMP mutant phenotype

The chemical reactions and pathways resulting in the formation of inositol, 1,2,3,4,5,6-cyclohexanehexol, a growth factor for animals and microorganisms.

Genes annotated directly (2):
- impa1 (inositol monophosphatase): involved in, IEA
- ino1 (inositol-3-phosphate synthase): acts upstream of or within, IMP PMID:16599905 | involved in, IEA; IBA

Identifier: GO:0006021
Synonyms: inositol anabolism; inositol biosynthesis; inositol formation; inositol synthesis; vitamin Bh biosynthesis; vitamin Bh biosynthetic process
Parent terms: is a inositol metabolic process; is a polyol biosynthetic process
